Organism: Mus musculus
Source: Gene Ontology annotations
Aspect: molecular function
Evidence codes: IEA electronic annotation

Genes annotated directly: enables, IEA (4):
- Naa20 (N(alpha)-acetyltransferase 20, NatB catalytic subunit)
- Naa50 (N(alpha)-acetyltransferase 50, NatE catalytic subunit)
- Naa30 (N(alpha)-acetyltransferase 30, NatC catalytic subunit)
- Naa60 (N(alpha)-acetyltransferase 60, NatF catalytic subunit)

GO term: protein N-terminal-methionine acetyltransferase activity
Catalysis of the reaction: acetyl-CoA + N-terminal L-methionyl-[protein] = CoA + H+ + N-terminal N(alpha)-acetyl-L-methionyl-[protein].
Identifier: GO:0120518
Synonyms: peptide-methionine-alpha-N-acetyltransferase activity
Parent terms: is a protein-N-terminal amino-acid acetyltransferase activity
